Organism: Homo sapiens
Source: GeneSigDB
Tissue: Head and Neck Cancer
Study organism: Human
Platform: affy_HG-U95A
Source paper: PMID 14676830, Table21

Genes (7):
BRMS1, DVL3, EPHB4, KRT16, KRT17, MCM7, SART1

Signature: HeadandNeck_Cromer04_8genes
Table 2 Eight selected genes located in the four chromosomal regions with the highest gene-density bias NRD=normalized relative density  Mb=million base pairs  AC=accession number  E/N  ?early? tumour (E)/normal (N) expression ratio; all the information on locations and genes was obtained automatically using the Gscope bioinformatics platform (Ripp et al  in preparation; Materials and methods)
